Organism: Bos taurus
Source: Gene Ontology annotations
Aspect: biological process
Evidence codes: IBA biological aspect of ancestor; IEA electronic annotation

Genes annotated directly (1):
- TGS1 (trimethylguanosine synthase 1): involved in, IEA; IBA

GO term: 7-methylguanosine cap hypermethylation
Hypermethylation of the 7-(mono)methylguanosine (m(7)G) cap structure at the 2' position of the guanosine residue to convert a mono-methylated cap to a 2,2,7-trimethylguanosine cap structure. This type of cap modification occurs on small nuclear RNAs (snRNAs) and small nucleolar RNAs (snoRNAs) and is dependent on prior guanine-N7 methylation.
Identifier: GO:0036261
Synonyms: 2,2,7-trimethylguanosine cap formation; conversion of m(7)G to m(3)G; m(7)G cap hypermethylation; TMG cap formation
Parent terms: is a RNA methylation; is a RNA capping
